Succinate Signalling During Inflammation
Mus musculus, PathWhiz, Enrichment Map gene sets

Identifier: PW122149
Note: members projected from human orthologs

Genes (9):
- Plcb1 (phospholipase C, beta 1)
- Prkca (protein kinase C, alpha)
- Creb1 (cAMP responsive element binding protein 1)
- Ikbkb (inhibitor of kappaB kinase beta)
- Nfkb1 (nuclear factor of kappa light polypeptide gene enhancer in B cells 1, p105)
- Nos3 (nitric oxide synthase 3, endothelial cell)
- Mapk1 (mitogen-activated protein kinase 1)
- Ikbkg (inhibitor of kappaB kinase gamma)
- Mapk3 (mitogen-activated protein kinase 3)
